Organism: Homo sapiens
Source: ChEA3 tissue library, breast
Content: genes co-expressed with the factor in samples of this tissue

Co-expressed genes (300):
KREMEN2 TJP3 SLC29A2 PPFIA3 SAPCD2 PATZ1 ABHD11 GSE1 MAZ ZNF768 RUSC1 MACROD1 EFNA3 NUP210 PKMYT1 SYNE4 TROAP KIF22 CORO1B ZBTB42 RMI2 TM7SF2 AKT1 HOXC11 DBNDD1
TIMELESS PPP4C RAB1B SLC25A10 METTL25B RNF208 CBFA2T3 BOLA1 KRT19 DYNC2I2 ZNF467 HAGHL DHTKD1 STARD10 QPRT IQCE ABCA3 IDH2 PAQR4 EMP2 FOXA1 ADGRL1 PTPA COG4 SPDEF
STRA13 DRC4 FLYWCH2 TMEM184A SLC25A1 IQANK1 OXLD1 TBC1D10B ZNF687 TFAP2C FOXO6 ESRP2 RAB15 ASCL2 GRHL2 ITPK1 TSTD1 ESPL1 GET4 CREB3L4 CHMP1A CLDN3 SAMD1 PYGO2 MYBL2
GOLT1A LOC440461 MAGEF1 GNG13 CRABP2 GGCT HOXC10 TMEM125 EIF2AK1 SSH3 C11orf52 RAB40C MCRS1 PACSIN3 LRRC24 HMG20B CNNM4 PAGR1 CBX2 NHERF1 CBX8 LRRC45 DCXR RAB17 RAB26
ARRDC1 NIPSNAP1 ZNF629 ZNF48 TSPAN15 ERBB3 TRAPPC6A PODXL2 TARBP2 PRSS22 TDH TKFC RBBP8NL GRIN1 ABCA2 HCN3 FBRS BSPRY TAF6 HSPB1 CYB561 PYCR1 ACOT4 VPS52 AP1M2
E2F1 CLIC3 TTC39A TSEN54 RAB25 SF3B4 TMEM141 KAZALD1 MB BRF1 KCTD13 ZNRF1 SETDB1 ENSA SMARCD2 MKS1 RPS6KB2 XXBAC-BPG248L24.10 PPP1R13B PPP1R37 DVL3 THOC6 ASCC2 PPP1CA EPN3
KCNC3 P2RX2 PAXX TIMM17B FAM174B GNB2 LMTK3 P2RY6 FKBP4 ANGEL1 NRARP AIF1L CGN CAMSAP3 ATP5MC2 PACSIN1 RECQL4 MTX1 MCRIP2 FBP1 GPR27 SEZ6L2 ZNF213 DGKZ MTA1
CKMT1B CACNB3 SAMD10 AARS1 ROGDI VPS37C TOR3A GATA3 ADRA2C TP53I11 EPCAM BLVRB TUFM ARF3 PLEKHA6 DNAJA3 FNDC10 TRAP1 ARHGEF16 SYT7 GRTP1 PPP2R2C DDX23 PAK4 SULT2B1
RAB11FIP4 NAA60 SLC25A39 ATP2C2 GFER TEDC2 REPIN1 CDC50B FA2H POLR2H DNMT3B EARS2 APH1A MRPS34 ALDOA RMND5B NPDC1 FAM234A DNPEP ZBTB12 KRT8 TMEM106C FRAT2 CRIP2 RABEP2
CCNF MARCHF9 CLN6 SLC2A4RG TBC1D30 MYG1 BICDL2 XRCC3 NME4 RNF223 PRR13 CBS CNNM3 KRT18 GPS1 AIFM3 RNF40 SPATA2L MTA3 SEPHS2 NUDT1 DLG3 POLE RARA DCST1
PRR5-ARHGAP8 TMEM9 CCDC22 ADCY6 RAC3 FBXL19 CLDN7 PACS2 ICA1 LLGL2 PCCB MRPL9 RP11-5A19.5 HDHD3 FAM120AOS RUSF1 SYNGR2 TPD52L1 CCDC78 HID1 PCBP2 DNASE1L2 TEDC1 KAT8 UBQLN4
C1orf210 LARGE1 SURF1 C21orf58 GPR160 PRRT3 BCKDHA SEMA4C RTL8B PCNX3 DHRS13 TMEM121 MTHFSD TCEA2 CHTF18 PYCR3 UCK1 CXXC5 NAXD PYM1 ILDR1 GRK2 CBX4 HILPDA AC004754.3

Transcription factor: YBX2 (Y-box binding protein 2)
